# lateral parabrachial nucleus, right

Organism: Homo sapiens
Source: Harmonizome dataset Allen Brain Atlas Adult Human Brain Tissue Gene Expression Profiles
Set type: tissue
Association: gene-tissue associations by differential expression of gene across tissues
Measurement: gene expression by microarray

High expression (1516):
HSCB, CKAP4, HCAR1, MSANTD2, TRIM42, OR13C2, HORMAD1, FOXO4, DLL4, HAPLN3, HBB, LINC01556, PRLHR, RIPPLY3, TARP, HIRIP3, CRIPTO, SPANXB1, DPRX, EIF4ENIF1, FXYD3, BCAM, CPA5, UBE2D1, LPIN3,
TTTY3B, SPANXA2-OT1, NPY6RP, LOC389705, VAX2, LSMEM2, KLHDC7B, SSU72L6, PDGFRA, KLLN, KPLCE, ATPSCKMT, XXYLT1, SUGT1P1, PLEKHG7, TSBP1, TMCO4, ERG, XRCC3, ECHDC3, BLZF1, CHEK2P2, OR13J1, RPL35, KIR3DL1,
LRRC8E, SYS1, UGT2A1, LOC100294362, RPS14, PDE12, RINL, LOC729973, BPIFB3, ATF6, HBA1, SNRPGP15, MRPS28, MASTL, SNAP29, GH1, BFAR, SENP8, USP38, TRIM39, H4C9, OR52N4, CILP, MAP1LC3C, PTPN9,
TMEM31, RPL37A, SH3TC1, C9orf153, GRHL3, SLC6A10PB, PSPH, CCDC177, SMIM14, SLIRP, CHRNB1, PDCD4-AS1, DPH5, GPN3, PRSS8, SLC25A53, CHURC1, FKBP10, SLC27A5, NGF, POLR2J2, BRD7P3, RHO, RTN4IP1, CHAD,
TMCO1, PPIAP26, CFAP263, FAM95B1, ZNF20, FOXL2, TIPRL, TRIP11, LOC100288788, ANKRD36BP1, F2RL1, LINC00442, HOXC4, FGF23, RPL37, TIMCCP1, NEMP2, ZNF766, KRTAP5-4, MAGEC3, TCP1, MRS2, TRIM16L, CNPY3, NUDT13,
CBY3, PTRHD1, TASOR2, HBA2, SPMIP9, TPT1, DNAJC3, PSMD10, RPS27L, COX16, ISG20L2, RUBCN, SMR3A, NUFIP1, WAPL, BMP10, SMARCAL1, IL18, WFDC10A, MRPS18C, ATG14, SNRPD1, LOC646050, FGD3, FIP1L1,
NPBWR1, CRNKL1, C15orf40, LRCH4, ANO9, MACC1, FLJ43681, CELF6, AJM1, LINC00654, PIBF1, BMP2, CWC25, C17orf58, SLC71A2, CDKAL1, UQCC2, TEDAR, HMGN2P15, RPL24, MTREX, RPL38, H2AC17, HMGB4, RWDD3,
DUS2, RPS29, ZNF287, COX4I2, RPL34, ASXL3, NDUFS4, RPS26P11, VSTM2B, BET1, TBC1D10A, HSPA1L, H4C8, CT45A1, GPRASP2, EIF3H, TNF, RIOK3, OXTR, TPPP2, HBD, TSPAN8, SLC6A19, TPT1P4, CALR,
NCKAP1L, SMIM11, GNAI3, SOWAHC, RPL26, SNRPCP2, KICS2, WBP1L, UCP3, TMEM167B, CFB, GPHB5, NFYB, NOBOX, LOC401131, TYW1B, IL2RB, CD300LD-AS1, FERMT1, LOC400750, CT45A6, MRPL57, NOPCHAP1, PRDX1, ZFP90,
LRRC37A6P, CBX1, ORAI1, RNF38, APOBR, SEMG2, ZNF420, TXLNGY, IRAK1BP1, CUEDC1, C18orf32, GTPBP8, ZNF880, HMGB3P27, SCCPDH, TCEAL8, ACBD3, FYB2, GPX7, MGAT4C, COPG1, GPC6, UGT2B28, MFSD1, C22orf31,
C6orf52, RPL39, PON3, KRT6C, TMEM88, MRPL51, CSAG4, CDSN, ACYP1, LOC339059, PIK3R6, THNSL1, TLR7, SRPX2, PBX3, PEX10, ZNF225, GALR1, MCHR2-AS1, LYVE1, SGCB, FAM47E, UTY, SPATA4, CD163,
MRPS10, FBXL8, C1QTNF8, MESD, CHMP4C, FXN, FAM234A, BTN3A1, PELO, HNRNPAB, UQCRBP1, ICAM1, SERF1B, IFNAR2, MTHFD2L, DRC12, RAB30, HDAC2, ARIH2OS, ESD, LOC284926, JAK3, LYAR, MAGEB2, LOC440934,
RPL23A, FBXW8, VGLL2, SCRG1, CNOT10, DAD1, ASPG, CETP, SYNPO2L, ZNF322, H3-4, NFIL3, TRMT5, PFDN5, SNRPF, TLCD3A, SRP9, TMEM86A, RPL27, SNRPG, MRPS33, CINP, GUSBP1, SLC9B1P1, SRD5A3,
SPART, ZNF257, RIMOC1, NEIL2, BCL2, RPLP2, ZNF285, VSX1, OGN, SIK2, GINM1, SOS2, TRIM38, LOC402644, METTL2B, AIG1, INPP5F, NCAPH, HMGCL, MGC72080, MIR100HG, PHF10, MGC16275, LINC02249, RTBDN,
HSPE1P7, SNRPEP4, DSTNP3, CHMP5, PIGC, SLC34A3, FHIT, LOC341378, NHLRC1, ZNF626, LYPD2, ZNF174, CRABP1, PDGFA, FUCA1, GORASP1, FTHL17, IYD, LDHAL6A, ATP8B3, TTC29, FAM162A, CCDC71, RPS18, H3C2,
EMG1, SHE, TFE3, BRPF1, ARMCX4, LOC342541, DHX40, AMOT, FKBPL, RETN, GTF2A2, FAM216B, LOC100288929, TOR1A, FTO, FMO4, TMOD4, KRT10-AS1, PHLDA1, BEST4, KRT8P41, ARFIP1, RPL32, SETP10, LEF1-AS1,
COL11A1, RPS12, OSGIN1, LAIR2, C9orf85, H4C2, SOAT1, PPP1R15B, BTF3L4, BEX3, BATF, ERMAP, HADHB, TLR10, HSFY1, DHFR2, RNF222, ALMS1P1, SLC19A3, ZNF568, CKS2, GPRASP1, SLC7A3, MRPL20, SH3BP4,
GLIPR1L2, C22orf46P, DSTYK, ARL8A, RETSAT, LOC643997, ZNF56P, GSTM2P1, FNDC11, HENMT1, SSR3, CDC42, DUOXA1, ATE1, ZNF479, ARVP6125, LOC401777, RPGRIP1, ENKUR, P4HA1, CDH20, ZSCAN20, SEC11C, PSME1, EIF4EBP2,
ACADS, GOLGA8IP, HNRNPCL1, RHOB, RUFY3, KRTAP1-3, TCL6, SPCS1, TNR, SEPSECS, S100A13, VAMP8, DBX2, SNRPE, LOC100128164, DYNLL1, TNFAIP8, PAFAH2, RAP1A, TBXT, MUCL1, FABP5, IFNAR1, HMGB3P30, ATP5F1EP2,
MPLKIP, SDCBP2, NFU1, SHKBP1, PEG3, TXNL4A, SEMA5A, GHR, IRX4, KRTAP5-8, AIDA, DPP3, CRIPT, TMEM256, LOC100129492, HSPE1, AQP8, EEF1A1P12, CLEC7A, ADCYAP1, MAGEB16, PRDM6, TNFRSF19, LINC00619, CHI3L1,
SSR4P1, RHCE, SAXO6, GABARAPL2, ZNF701, ACTA1, NSL1, BPGM, DDX19A, OR8G2P, TAF1L, HACD3, CD58, SET, GSTM1, BTBD8, CHRM4, HMX3, NTPCR, IFT88, C18ORF21, VAMP4, NDUFB5, RPL23AP7, ARHGAP5-AS1,
LOC401242, LGALS9B, HCFC2, DRC8, ADM2, ALG10, CYB5D1, PMS2P4, TCP1P3, METTL16, SHLD2, TRHR, RAVER1, NTN1, LOX, TH, OGFR, LEPR, ADAR, TOMM7, SMURF2, WDR89, XIRP1, DPP9, ZMAT3,
DBI, LOC100132240, ZNF790, UBIAD1, ZC2HC1A, MRPL30, FBXL19, GSDMD, PRELID3A, CETN4P, ZNF728, LTO1, MRPL50, ATP6V0E1, AIRE, ERP29, ATXN10, TMSB4Y, VMA21, ZNF155, ZNF473, ACACB, NCR2, PDCD10, LEPROT,
CYP3A4, STX2, SMCR5, MYOG, ERLIN2, TRIM64EP, KIF20A, CALML5, PCSK4, GPN1, LOC389842, DEMA1, THUMPD3, ZNF860, TGFB1, PPP1R36, GFM1, CACNA2D1, CHMP2B, ZNF229, RAB40A, ALG5, RBM43, EXOC5, AMFR,
SWI5, TMEM129, EIF3J, SORD, VAMP5, ZNF157, RFNG, NDUFB6, CXCR3, SLC35A2, PGAP2, UFM1, CRCT1, BTN3A2, RPL23, MAP3K11, POMP, DUSP8P1, SLAMF9, MALL, THNSL2, LOC442293, SRPX, SELENOP, SEPHS1P4,
GP1BA, SPATA2L, ROMO1, KATNIP, NEUROG3, C21orf58, SCML4, DHFR, DENND10, ZNF853, FSIP1, CSF2RA, IGHG2, HMOX1, SVIP, TSLIG2, PCBD1, BST1, ALKAL1, CHRM5, ARPIN, RPS25, RAB3B, MAF, RPL30,
SLC35A4, SELENOF, MYL6, CNOT4, TIMM8B, AK3, LOC100131482, EBPL, CEACAM1, SCG2, VBP1, CCDC150, ZNF737, UBOX5, PLN, MT1M, PLIN2, S100A1, LRRC3, SNRPD3, ANP32B, SYT6, GABARAP, ZNF962P, GARIN1A,
PEX2, ERICH4, DEFB123, PIGY, RPS10P7, GJB6, LYRM2, EFCAB3, USP29, ORMDL1, LBX2, INPP4B, EIF3I, ZNF43, SSBP2, LOC400590, PRDM5, MEF2D, COX14, FTH1P20, TTF2, SUPT3H, CHORDC1, LYPLAL1, TNNI1,
RPSA, PYROXD1, UBL4B, ZFYVE1, H3C6, NKIRAS1, RPS27A, CELF5, LOC100288798, SNAI3, UQCRB, ZNF107, RPL17P50, IMPACT, CFDP1, KCTD18, ASB16, SCARA3, CARD11, TINAGL1, EHMT1, SLPI, TMEM273, TRIP10, RNASEL,
EIF1AY, MND1, MN1, PLRG1, CD33, STON1, RNF157, NYX, SIGLEC10, CTSG, PCMTD1, RTRAF, SRI, RUVBL1, SKP1, CHD6, FOXR1, CHI3L2, ZNF530, BLOC1S1, SLC44A2, HMMR, MRPL32, C16orf78, GCSH,
MARVELD2, SPTLC2, FGF10, H4C6, CDR1, CRYGD, FAM110D, GABRA3, PANX3, NACA4P, PCYOX1, C1orf122, SLC12A1, IKZF5, CSAG3, CCDC167, CPSF2, CPT2, DNAJB6, ERH, EIF4BP3, BICRA, KRTAP5-2, LOC647030, BCAS2,
KIF2A, SIAH3, LENEP, RPL21P44, EIF1P3, SMAD6, BTBD18, GMPR, CALB2, ANXA2R, CMC1, ZNF594, CYP20A1, SPTLC1, ANKS3, CASP8, FMO5, TMEM59, CASKIN2, SIX1, TMEM128, GIP, ETFB, FABP5P3, TRMT10C,
ATP5PB, SMARCAD1, DYNLT2B, SLC16A14, SFT2D1, C12orf57, EEF1A1P32, LOC439933, SMG1P2, GSTM3, TCHH, ICOSLG, RPL28, SMIM15, FERMT3, SERPINA3, SULT1C4, ZNF705A, RBPJ, LCE1A, DBF4B, CSAG1, EIF5AL1, ZBTB2, PMP2,
GKAP1, PSMB1, CISD2, VPS26C, MYPOP, DNAH9, DTD1, HAUS1, LINC00320, RAD51D, LOC441666, BAALC, SRC, ZBTB4, SDC2, FYN, MTARC1, GALNT10, LRP10, FAM229B, SEC61G, EPB41L4A-AS2, FBXO32, TMEM179B, APH1B,
ANP32D, NDUFA12, CDK3, ZNF675, GOLGA3, RADX, PSAT1, PTBP2, PPP2R5A, RIPK2, ZNF841, GK3, WDR12, NPHP3, FLVCR1, TP53TG5, GSTCD, PEPD, TSPAN3, ATOX1, RHBDD1, PCNP, DUSP18, PPY2P, FLJ12825,
WDR53, LOC100286895, HIPK3, ZNF45, FAM161A, SPA17, CGNL1, TAC1, CBX8, LOC100287852, PLPP4, FN3K, ZNF735, ZNF733P, MBP, PRR12, ZNF254, PI16, PSMB8, CD200, SMIM30, NLGN4Y, RNPS1, LOC100132831, RSL24D1P11,
IKZF1, C1GALT1, H3C12, FREY1, MATN1-AS1, TP53TG1, ADGRA3, MICOS10, SNX22, PPP2R3B, ANKRD13C-DT, ROCK1, LGALS8, CD300LB, LOC643387, C1QL1, DDT, CMTR2, MAN1B1, GHSR, APOBEC3D, TIMM9, MAPT-AS1, NDUFS5P7, S100B,
EEF1A1P9, SCAMP2, CCT6A2P, NUDT6, SLC71A1, CCDC158, LCE1D, GIMAP2, NEK1, CRABP2, HTR2C, RNF141, MASP1, APLNR, DIRC1, SWSAP1, SEPTIN2, PIGF, RAB32, TTPA, PTGES3, HBE1, VSIG10, SLC51B, WNT2,
CDC50B, SLC25A15, LOC645166, GPR12, LOC392352, UNC5D, TBL1X, ACSBG1, ELOVL2, SBSN, IL26, KIAA1958, DCDC1, FAM124B, MMEL1, DNAL1, CCDC80, WFDC2, DPT, BKGD, PPIB, RPS28, FAM199X, RAB2A, IGHG4,
SIVA1, OSMR, RPS27, BCS1L, LRRC55, HEBP1, RPL39L, RNF180, UBA6, RAB2B, WT1-AS, GAS2, GZMA, PAPOLG, PTPMT1, UBL3, CRYZ, RAB42, HNMT, RAB8A, SPAG16, DTNA, ADGRL4, KDR, TCEAL9,
LOC339352, GLTP, ARHGEF1, HMSD, LOC644762, RPS20, ELAC1, CRTAP, HELZ, TWSG1, TMEM220, BEX1, KDSR, CPB1, BTNL8, H3C10, COPS2, SENP7, YIF1B, ACTRT1, WASHC3, DNAJC9, SBDS, POM121L4P, CDC14A,
PRXL2B, ZNF431, ARHGAP11B, DCAF1, NDUFA1, LOC390760, OTULIN, VAV2, H2BC14, ZCRB1, ADCY8, ATP1A1-AS1, ACTA2, CDC37L1, TXNDC9, PF4, ALAS2, EMC7, CHAC2, PEX26, C1QBP, PLP1, LYPLA2, SUGT1, PLEK,
ZNF277, SOX9-AS1, FOXP2, ANKRD40CL, H2BC3, ST13P2, TEX9, PDE11A, PRDX4, SKA3, JPT2, ZNF415, RABGEF1, FIBIN, THBS4, SLC2A9, ST13, CPQ, ZNF317, CIRBP-AS1, CCDC47, GXYLT2, ST8SIA2, ZZZ3, SF3B6,
AZI2, ARRDC3, DNAJC15, FKBP4, DNALI1, PCOTH, TOX2, CCDC90B, TM6SF2, RSPRY1, OR2L2, CIMAP1C, PPIF, KCNE5, CD6, CASP4, TMEM87B, FAM157A, GATA4, DPY19L4, ZNF624, CKS1B, RPS23, GSTM4, EFCAB11,
FOXD2, NT5E, HIBCH, SNTB1, ORMDL3, CCSER2, OMD, RAB9B, EPB42, FAM89A, SPATA33, FLJ44635, SPEM2, LHX9, HDAC1, SRSF12, CST5, MARCKS, HLA-F-AS1, DERA, HESX1, TBCA, NOS1, MYLK, NKX2-8,
TRIM10, TXNRD3, GLT8D1, NPL, ZNF480, SLC6A11, BIRC5, SLC14A1, ETFA, HUS1, GIMAP1, FAM228B, KLF12, JAM2, CEP43, MYOZ1, KISS1R, AP5S1, SCAPER, ZNF582, MAFG-AS1, ZNHIT6, SLC9A2, TBXAS1, AVP,
CPS1, SIX5, H1-7, POU2AF1, NANP, RBPMS, TAL1, RBM12B, KRTAP9-4, USP30, KRTAP9-8, RPL26L1, ZFYVE27, DTNBP1, DDX52, SLF2, S100A16, CCL5, RAPSN, PRR5L, OIP5, FAIM, LMOD1, POGK, TCEAL1,
RIN3, RNF20, SERBP1, GFRA1, CYP11B1, RBBP8NL, ESM1, TOR1AIP1, MRPL33, EIF1B, DDX24, MPO, CREBL2, CHST3, ADRA2A, PMS2P1, SPARC, H4C3, DPYSL5, ABCA10, GXYLT1, ARL17B, ZNF829, GABRE, WFDC21P,
ZNF208, COA4, DMAC2L, OR4N3P, NBDY, NAP1L1, SELENOM, G6PD, RBX1, ZNF558, MEAF6, TOGARAM2, RGL3, SLC7A2, BTNL10P, DUS3L, DUSP22, EN1, LINC00687, BTBD17, FPGT, LOC100128416, ZNF765, NAIP, SCD,
IRF8, LIME1, B2M, MOGAT2, POLR2G, TRAM1L1, EPCAM, DMXL1, AAMDC, GJB2, ZBED11, PRKACB, PFDN4, AKR1B10P1, SYCE3, VASP, HLTF, FAR1, RAB4A, CPD, TIGD1, FNBP1L, FTH1P14, TRAF4, RPL36,
SOX6, HAS3, ALG13, SPATA1, SIK1, TSPAN6, GANAB, CRNDE, RPL19, IRX2, TRAK2, SKIC8, PDLIM5, GTF3C6, H2AZ2, UBR1, LURAP1, OLIG2, LOC493754, CALCB, H2BC11, MIR17HG, SERPINE2, KLHDC1, PYGO2,
TMEM87A, TBC1D10C, ADAMDEC1, FBXO36, ABRAXAS2, RNF181, PLD2, KTN1-AS1, CLEC10A, ENPP6, HSBP1, TBL1Y, GART, GTF2B, ABCA17P, CYYR1, DNAJC3-DT, H4C4, ME1, ENTREP1, LOC344382, DDX59, MCUR1, CTBP1-DT, SC5D,
KCNA5, HAUS2, WWTR1, LOC100133211, MRAP, FOXN4, KRABD4, CBX5, MCF2L2, NDUFA11, HIF3A, PTGER2, LDB3, HVCN1, FAM120C, TMEM60, ASCL5, GLRA2, ORC5, HHEX, EGLN1, SHISAL2A, FXR1, ZNF678, PPT1,
ADGRG6, MEIS2, MAP3K20, CD48, NPB, INTS12, POC1B, TMEM17, SMOX, PKP4, CFAP65, HYAL1, RPA3, HMGB1P16, VWA1, CCT6A, FGFBP2, SYAP1, C19orf18, MSRB2, TAFA4, CD38, NAF1, XPR1, SYNE3,
CCR3, DYNC1I2, CNMD, PCDH18, TPT1P8, GOLIM4, TCF15, WDFY1, HEMK2, RNF121, H3C4, HARBI1, SRP72, WBP11, ACTR3C, CWC15, FLJ45079, ZNF687, PSMD13, CSRNP2, PTP4A2, EFNA1, TNFRSF4, RPS17, NOTCH1,
DCDC2B, SGCE, FXYD1, ERLIN1, CCRL2, LOC728819, C1orf174, LOC389199, TJP2, CD44, TMEM82, TNFRSF1A, SRP19, BBIP1, XPC, SLC9B1, RIMBP3, OR1L4, LUZP2, FOXC2, PATE3, UBE4B, EGLN3, KRTAP4-1, RPS15A,
AR, SPIN4, SNX2, GABRG2, NMB, AGMO, CYSLTR1, FOXL1, DOCK6, DHCR24, RAB13, TST, PGBDF, CPXM2, REM2, RAP1B, MOBP, MMGT1, LOC441528, CNTFR, YDJC, CHAT, DYNLRB2, MBOAT2, RELL1,
CMC2, ANGPTL4, WFDC8, H3C7, PIGP, GGT1, PEG10, FNTA, MT1B, SAMD11, MINDY1, DMBT1, PRTG, DIO3OS, SMAD2, POLR2J, CATSPERE, LINC02913, GLRX5, TMEM196, ITIH2, CT45A3, FLNA, ADAMTSL5, P2RX3,
TSPAN19, CANT1, ZNF117, GATC, USP51, GPC3, GREB1L, EXT1, NPAS3, PDE7B, TMPPE, PRPF40B, BHLHE23, BCL7C, TRPC5, PDLIM7, CPLANE2, FER1L5, TFEC, EEF1E1, FOXD4, ZNF688, TRIM63, SEC22C, LOC727803,
GPR152, CTXN3, RPE, SOX13, ITGB2, TAAR2, RNU12-2P, CCDC43, COMT, AMIGO2, SAV1, OR10H2, INCA1, PDIA3P1, FAM219A, ZNF66, AKTIP, ABCA9, DNASE1, DKFZP434A062, SCFD1, CLEC3B, LOC100289060, CCDC88C, FHIP2B,
LOC728392, EMILIN2, OR2H1, LINC00158, CFAP46, RHOA, ZNF736, LOC100268168, LOC643438, ZWILCH, PRDX6, SPDEF, SACK1E, NHSL2, COL14A1, CCDC69

Low expression (113):
ZAN, LIN54, ZBTB17, PRCC, ARRDC1-AS1, PUM3, ZKSCAN7, SLC6A10P, COPZ1, OR1E1, ESS2, FSCN2, VARS2, TOB2, DPF2, BPNT1, BCL2L12, ALOX12B, IRGC, GCFC2, THOC6, ZNF280C, CNNM4, SMG7, LOC90834,
UNC45A, TBC1D3F, NSUN6, RECK, RTEL1, BAHD1, FLJ45248, SNHG11, ZRANB1, POLG2, SNAI2, ZFTA, PRSS55, SOAT2, LGI4, NAT10, OR2T5, LOC401913, ENTPD7, PGLYRP2, SUN5, DDX11L5, PLK5, KRTAP19-1, TMEM39B,
GEMIN8P4, OXLD1, HBBP1, WDR55, TET3, SPMAP2, PPP1CA, MST1P2, RNF216, ANKRD39, IKZF4, SCYL3, XRN2, BORCS8, TTLL13, TRMT1, FAM86DP, SLC33A1, PSMF1, PABPN1, DOK3, TELO2, DKFZP434F142, ARRDC1, G2E3,
TUBGCP3, NELFCD, SCYL1, CPN2, PMS1, TRRAP, RUVBL2, SIAH2, LOC100132644, PRDM1, SBF1P1, AARS2, ANKLE2, KIF27, OR51A7, HSD17B1, OR6V1, E4F1, OR2A14, SPAM1, CYBC1, FBXL9P, DNAJB12, OCEL1, ZNF446,
GNMT, ZNF324, TAS2R4, KCNQ4, RFXAP, DNAH17, IGF2BP1, ZNF335, GALNT5, DDX11, NAA15, ACTL8, FOXA3
